Gene group: FA core complex
Species: Homo sapiens
Database: HGNC gene groups
Description: References: PMID:22675617, PMID:31666700.
Identifier: HGNC group 1751

Members (9):
- FANCA (FA complementation group A)
- FANCG (FA complementation group G)
- FANCM (FA complementation group M)
- FAAP100 (FA core complex associated protein 100)
- FANCC (FA complementation group C)
- FANCF (FA complementation group F)
- FANCE (FA complementation group E)
- FANCL (FA complementation group L)
- FANCB (FA complementation group B)
